Organism: Mus musculus
Source: miEAA, GO Annotations indirect mature

microRNAs (11):
mmu-miR-124-3p mmu-miR-15a-5p mmu-miR-1b-5p mmu-miR-223-3p mmu-miR-30e-5p mmu-miR-466b-3p mmu-miR-466c-3p mmu-miR-466f-3p mmu-miR-466m-3p mmu-miR-466o-3p mmu-miR-466p-3p

microRNA set: detoxification of copper ion (GO:0010273)
